GO term: paracellular transport
Species: Rattus norvegicus
Database: Gene Ontology annotations
Description: The directed movement of substance through the space in between adjacent cells, rather than through the cells themselves.
Identifier: GO:0160184
Parent terms: is a transport
Aspect: biological process
Evidence codes: IBA biological aspect of ancestor; IDA direct assay; IEA electronic annotation; ISO sequence orthology; ISS sequence or structural similarity

Genes annotated directly (6):
- Cldn10 (claudin 10): involved in, IBA; ISO
- Cldn15 (claudin 15): involved in, ISS; IBA; IEA; ISO
- Cldn16 (claudin 16): involved in, IDA PMID:15496416; IBA; IEA; ISO
- Cldn19 (claudin 19): involved in, ISS; IBA; IEA; ISO
- Cldn2 (claudin 2): involved in, ISO
- Cldn4 (claudin 4): involved in, IBA; IEA; ISO
